Organism: Homo sapiens
Source: Enrichr library Orphanet Augmented 2021
Set type: genes associated with a disease
Resource: http://www.orphadata.org/

Genes (101):
- ABCE1 (ATP binding cassette subfamily E member 1)
- ACTL6A (actin like 6A)
- AHCY (adenosylhomocysteinase)
- ALDH18A1 (aldehyde dehydrogenase 18 family member A1)
- ALG8 (ALG8 alpha-1,3-glucosyltransferase)
- ARCN1 (archain 1 coat protein complex I subunit delta)
- ARF4 (ARF GTPase 4)
- CALR (calreticulin)
- CALU (calumenin)
- CANX (calnexin)
- CAPRIN1 (cell cycle associated protein 1)
- CCDC47 (coiled-coil domain containing 47)
- CCNB1 (cyclin B1)
- CCT3 (chaperonin containing TCP1 subunit 3)
- CCT6A (chaperonin containing TCP1 subunit 6A)
- CCT8 (chaperonin containing TCP1 subunit 8)
- CDC23 (cell division cycle 23)
- COPB1 (coat protein complex I subunit beta 1)
- COPB2 (coat protein complex I subunit beta 2)
- COPG1 (coat protein complex I subunit gamma 1)
- CSE1L (chromosome segregation 1 like)
- DARS2 (aspartyl-tRNA synthetase 2, mitochondrial)
- DDB1 (damage specific DNA binding protein 1)
- DDOST (dolichyl-diphosphooligosaccharide--protein glycosyltransferase non-catalytic subunit)
- DPAGT1 (dolichyl-phosphate N-acetylglucosaminephosphotransferase 1)
- EIF2S1 (eukaryotic translation initiation factor 2 subunit alpha)
- EPRS1 (glutamyl-prolyl-tRNA synthetase 1)
- ERLIN1 (ER lipid raft associated 1)
- EXT2 (exostosin glycosyltransferase 2)
- FAF2 (Fas associated factor family member 2)
- GANAB (glucosidase II alpha subunit)
- GARS1 (glycyl-tRNA synthetase 1)
- GART (phosphoribosylglycinamide formyltransferase, phosphoribosylglycinamide synthetase, phosphoribosylaminoimidazole synthetase)
- GNPNAT1 (glucosamine-phosphate N-acetyltransferase 1)
- HDLBP (high density lipoprotein binding protein)
- HSP90B1 (heat shock protein 90 beta family member 1)
- HSPA5 (heat shock protein family A (Hsp70) member 5)
- HYOU1 (hypoxia up-regulated 1)
- IARS1 (isoleucyl-tRNA synthetase 1)
- IARS2 (isoleucyl-tRNA synthetase 2, mitochondrial)
- ICMT (isoprenylcysteine carboxyl methyltransferase)
- ILF2 (interleukin enhancer binding factor 2)
- IMPDH2 (inosine monophosphate dehydrogenase 2)
- JPT2 (Jupiter microtubule associated homolog 2)
- KDELR2 (KDEL endoplasmic reticulum protein retention receptor 2)
- KIF20A (kinesin family member 20A)
- LMAN1 (lectin, mannose binding 1)
- LRRC42 (leucine rich repeat containing 42)
- LRRC59 (leucine rich repeat containing 59)
- MANF (mesencephalic astrocyte derived neurotrophic factor)
- MLEC (malectin)
- NDC1 (NDC1 transmembrane nucleoporin)
- NONO (non-POU domain containing octamer binding)
- NPM1 (nucleophosmin 1)
- OSTC (oligosaccharyltransferase complex non-catalytic subunit)
- P4HB (prolyl 4-hydroxylase subunit beta)
- PBK (PDZ binding kinase)
- PDIA3 (protein disulfide isomerase family A member 3)
- PDIA4 (protein disulfide isomerase family A member 4)
- PDIA5 (protein disulfide isomerase family A member 5)
- PDIA6 (protein disulfide isomerase family A member 6)
- POFUT1 (protein O-fucosyltransferase 1)
- POGLUT2 (protein O-glucosyltransferase 2)
- PPIA (peptidylprolyl isomerase A)
- PRDX4 (peroxiredoxin 4)
- PRMT5 (protein arginine methyltransferase 5)
- PRRC1 (proline rich coiled-coil 1)
- PSMD1 (proteasome 26S subunit, non-ATPase 1)
- PSMD14 (proteasome 26S subunit, non-ATPase 14)
- PYCR1 (pyrroline-5-carboxylate reductase 1)
- RAN (RAN, member RAS oncogene family)
- RARS1 (arginyl-tRNA synthetase 1)
- RPN1 (ribophorin I)
- RPN2 (ribophorin II)
- SAE1 (SUMO1 activating enzyme subunit 1)
- SEC61A1 (SEC61 translocon subunit alpha 1)
- SHMT2 (serine hydroxymethyltransferase 2)
- SLC1A5 (solute carrier family 1 member 5)
- SLC39A14 (solute carrier family 39 member 14)
- SLC39A7 (solute carrier family 39 member 7)
- SND1 (staphylococcal nuclease and tudor domain containing 1)
- SRPRB (SRP receptor subunit beta)
- SSR3 (signal sequence receptor subunit 3)
- STIP1 (stress induced phosphoprotein 1)
- STT3A (STT3 oligosaccharyltransferase complex catalytic subunit A)
- SURF4 (surfeit 4)
- TARS1 (threonyl-tRNA synthetase 1)
- TBL2 (transducin beta like 2)
- TCTN3 (tectonic family member 3)
- TLCD3A (TLC domain containing 3A)
- TMED10 (transmembrane p24 trafficking protein 10)
- TMED2 (transmembrane p24 trafficking protein 2)
- TMX2 (thioredoxin related transmembrane protein 2)
- TSR1 (TSR1 ribosome maturation factor)
- TUBA1C (tubulin alpha 1c)
- TUBB (tubulin beta class I)
- UGDH (UDP-glucose 6-dehydrogenase)
- VCP (valosin containing protein)
- XPOT (exportin for tRNA)
- ZW10 (zw10 kinetochore protein)
- ZWINT (ZW10 interacting kinetochore protein)

Gene set: STT3A-CDG ORPHA:370921
